Set: sptlc1
Organism: Homo sapiens
Source: Harmonizome dataset GeneRIF Biological Term Annotations
Set type: biological term
Association: gene-biological term associations from literature-supported statements describing functions of genes
Measurement: association by literature curation
serine palmitoyltransferase, long chain base subunit 1. This gene encodes a member of the class-II pyridoxal-phosphate-dependent aminotransferase family. The encoded protein is the long chain base subunit 1 of serine palmitoyltransferase. Serine palmitoyltransferase converts L-serine and palmitoyl-CoA to 3-oxosphinganine with pyridoxal 5'-phosphate and is the key enzyme in sphingolipid biosynthesis. Mutations in this gene were identified in patients with hereditary sensory neuropathy type 1. Alternatively spliced variants encoding different isoforms have been identified. Pseudogenes of this gene have been defined on chromosomes 1, 6, 10, and 13. [provided by RefSeq, Jul 2013] (NCBI Entrez Gene Database, 10558)

Genes (5):
SPTLC1, ABCA1, SPTLC3, PARD3, SPTLC2
